Mitochondrial complex I deficiency
Homo sapiens, Enrichr library Rare Diseases GeneRIF Gene Lists

Set type: genes associated with a disease
Resource: https://www.ncbi.nlm.nih.gov/gene/about-generif

Genes (24):
STXBP1, NDUFAF3, NDUFV1, DAOA, TMEM126B, NDUFAF1, SNCA, GDAP1, NDUFB9, NDUFAF4, NDUFA1, MT-ND3, PARPBP, ACAD9, FIRRM, NDUFS6, NDUFA11, NDUFA13, NDUFAF2, MT-ND6, NDUFS2, MT-ND5, NDUFS4, NDUFS1
